Organism: Rattus norvegicus
Source: Rat Genome Database disease ontology annotations
Evidence codes: ISO sequence orthology

Genes annotated directly (1):
- 4933427D14Rikl (RIKEN cDNA 4933427D14 gene like): ISO from OMIM; ISO from ClinVar PMID:25741868

Disease: Orofaciodigital Syndrome XV
Identifier: DOID:9005357
Synonyms: OFD15; OFDS XV; ORAL-FACIAL-DIGITAL SYNDROME, TYPE XV
Parent terms: is a orofaciodigital syndrome
